Transcription factor: SSRP1 (structure specific recognition protein 1) (part 3 of 4)
Species: Homo sapiens
Database: TFLink, small- and large-scale evidence

Targets, continued:
ALDH8A1, RARG, SLC66A1, ISL2, CSGALNACT2, SYCE3, LAD1, NAV2, USP37, CDC123, YWHAB, ILF2, ZMYND8, BFAR, ZCRB1, RNF7, TICAM1, ABCA6, SLK, ATP5PB, LTV1, HSF5, SCYL1, SEMA5A, NXN,
CACNB3, SCAF1, CFAP69, CRAT, UBE4B, RPP40, PARP11, EIPR1, TMEM204, STARD3, CDKL3, BBS4, VPS50, FOXP4, NAA50, CYP27A1, SPPL3, C7orf25, IPCEF1, ASPN, RNF213, OSBP2, UBE3C, PXDNL, ITFG2,
DMAC1, ICAM5, LZIC, EPHX2, TREX1, POP7, PDE4DIP, BTG3, UBALD1, FBXO44, SRCAP, DDX10, RB1CC1, NPFFR2, CAPSL, IFNAR1, TMEM214, C10orf67, TRIM50, APP, DCHS2, HP1BP3, AP5M1, GLRA3, FRAT2,
POT1, ECSCR, ATAD3B, LYPD6, ZDHHC23, RHNO1, USF3, RAB20, HIVEP3, GGA2, GPR33, THG1L, NAT8, TMEM229B, TPM4, TSPAN5, MAPRE1, CNIH2, FBXO38, RBFOX2, SPAG7, CDCA7L, CHST11, NOP53, ROGDI,
SMARCD2, ADCY10, EFCAB12, PRCP, CSRNP1, UGP2, CES4A, CLDN7, LRRC14, PRRT1, BPIFC, MTARC1, MUC4, CALY, TEX53, SCAMP4, HDAC1, NUBP1, KIF27, RAPGEFL1, HNRNPH1, ZNF511, BDNF, MBD6, GPANK1,
PPP1R36, EXOC1, BET1, IFIT5, FBN1, SUCLA2, TIMP1, RNF181, DCTN3, URB2, TYK2, RAB21, SLC66A2, MAP3K12, ZCCHC17, NOC4L, NBPF11, MTBP, MED9, CCDC24, FOXD4L5, C1orf198, KHNYN, E4F1, TDRD7,
BAHCC1, LAMA1, UBE3A, UGGT2, FOXK2, ZNF706, SEC24D, ATXN1, SLC35B2, SENP7, DGAT1, SHISAL2B, TRAPPC6B, CSNK2A1, SLAIN2, RALGAPA2, RD3L, NDE1, SULT1C4, SAMD4A, DHRS4L2, SEC23B, ADK, OR6C65, PDE1A,
CDK20, SEM1, POLM, WBP4, ZBTB46, FITM2, FOSL1, SLC20A2, PRR7, EXD2, LRRC8A, FBXL2, PPP1R9B, ST3GAL1, INTS1, MTHFSD, GRB14, COMMD5, CHD9, AQP7, ZNF322, TSPAN15, CD86, TARS2, VPS72,
CALB2, NR1H4, SHMT1, GNG2, STK11IP, CEP192, PCP4, PLEKHM3, OSBPL5, APEX2, GLE1, EBI3, TRAPPC5, CUEDC2, LZTFL1, DENND6A, EXOSC5, AADAT, RABGGTB, NDUFA3, ZC3H3, CHD7, CFAP161, MRPL38, ZNF19,
MOV10, LIF, CRACD, ARHGEF6, RPL7L1, RPL36AL, CUL7, DHX35, SET, CDK14, TAP1, SNTB2, COTL1, CGREF1, S100P, PSMC2, EBNA1BP2, ASPH, FMOD, RCC2, DCTN5, HERPUD1, DIXDC1, DLGAP5, HUS1,
DENND11, EDEM2, FAM149A, CFHR1, SH3TC1, PSG1, ECHDC3, PCED1A, DKK3, GNPTG, TENT2, TMEM86A, DNTT, ZBTB7B, PIK3C3, CORO7, SCG3, KRTAP9-6, ADGRG1, HSPE1-MOB4, ZSCAN21, MLF2, SUMO4, B3GNT3, TMEM14EP,
SSR2, DHX9, TRBV12-4, ENTPD5, CLDND2, BPTF, COQ10B, SPATA20, PRLH, CCNL1, DMRT2, EPC1, TRMT112, SNX24, NFKBIL1, RSPRY1, ACOT9, RNF138, ZNF227, EIF4E2, MAP2, CALML4, LEMD3, PRDX2, VGLL4,
ALCAM, PPP1R13B, LYRM2, TSLP, DRG1, ABLIM3, RAB14, DTNBP1, KDM8, DGKD, BCAN, ZMYND10, TMC1, CORO1A, SERPINA3, FANCG, PTPN12, NSUN4, EML5, DYM, SNRPB2, LRRTM3, CRYZ, AWAT2, NQO1,
RNF220, DCAF17, ME2, CAMSAP2, RPTOR, CNOT11, CLCN3, DCAF16, ODAD1, RNF166, LCN12, RPS6KA1, INPP4A, MDN1, SACK1E, TMEM265, TMEM97, HNF4G, LRRC56, DNAJB12, MRPS33, UQCRH, SPART, RNF170, ZC3H4,
GCA, DNAJC19, UTS2B, E2F6, DHRS11, RUBCN, SPINK8, PPP4R1, SWSAP1, TSHZ3, SART1, REG4, KLRD1, CSDE1, ACACA, PARP15, UBTD2, LRRC20, CCDC141, ASCC1, DNTTIP2, RRAGC, RND1, RASA3, PRMT2,
MYH8, LYRM4, ZDHHC8, SIN3A, MAP1S, LIMS1, SVIL, IMPA1, SYT14, ESF1, MRM3, BUD31, NDUFAF4, UPK1B, CHRNB1, CGB2, OTUB2, INO80B-WBP1, OST4, EEF1AKMT2, TMEM131, TAOK1, PAICS, ATP6V0B, SDF4,
TTC21B, AVPR2, DYRK1B, NEDD8, PRPF8, GFER, COL6A6, GAMT, FAM13C, LOX, AMDHD2, CTSS, SMIM7, ZNF76, RPEL1, RAMAC, TSC22D3, PDCD2, ADIG, CENPT, PPWD1, AANAT, HMGA1, MAML1, AEN,
MORF4L2, PIM1, PPP1R1B, FAM81B, PARP16, ZPBP, GLI4, GPATCH8, RYR3, VAV2, EXTL2, TTC12, TLE7, GZF1, TNFAIP1, FANCE, MBLAC1, TRAJ36, IGF2BP3, EEF1AKMT4, ANKHD1-EIF4EBP3, TRHDE, KIF5B, ZNF318, TRMT11,
ZNF543, PEF1, KLF13, ACSS2, FAABTP, CD68, SLC25A11, RTN4RL2, DNAJC28, PDCD2L, FAM81A, UQCC6, POLB, CDC42BPA, SBDS, RAP2B, ANKS4B, DDX54, SNX31, MAP3K4, CD276, H2AC4, DHX30, SSBP1, ITGA1,
TROAP, ZNF622, ATP6V1H, CFDP1, ZNF532, ZCCHC7, MBOAT2, BLCAP, SRPK1, GATC, ANKRD9, DIP2A, ACOT13, ITCH, HCFC2, KCNC3, LRFN3, RSF1, IKZF1, ALDH6A1, EPM2A, TMTC4, NEDD4L, ZFP69B, MT1X,
ZNF680, SMC4, PPP2R5C, PDP2, TOMM34, ZSCAN31, SERPIND1, TM2D3, PPP2CA, PSAT1, SUPT7L, CEP41, CENPN, ZNF430, GNAS, OLFML3, TMBIM1, TRIM68, ID3, P2RY6, PNO1, GNA12, RPL26, PEX39, LYPD6B,
BAG5, ANGEL2, KIF21A, SFT2D1, MYBL1, PAAT, ODF2L, CD40, SGCE, FKBP4, SLC22A23, SPATA24, ACYP2, SLC33A1, ZNF627, ZBTB26, WDR90, DYNC2H1, SRSF9, IBTK, STT3A, C2orf76, PPIL3, MAPKBP1, ATP2A1,
OGDH, C5, UBXN1, TBX1, ARHGAP32, SSH3, CCDC127, PSMB1, ARHGEF37, SPATA2, ZFC3H1, ZNF805, ZNF654, GPR180, GPD2, EML4, SIRT3, HSPA1L, MRPL12, CHMP3, RPL18A, PLCB4, KIR3DL2, ATRIP, ADAT3,
RB1, XTBD1, SOX6, ZNF490, STAT6, TMEM87B, GSTZ1, FBXO30, PTK6, AP2B1, TFDP1, CCNG1, NF2, WDFY2, CCNE2, PYROXD2, CA1, SYTL2, GFM1, CREBZF, DHTKD1, GNPAT, DYNLT4, ADPRS, LGALSL,
NTAQ1, ZDHHC4, UHMK1, WDR48, RNF168, CIMAP1D, NOL9, G3BP1, SCFD1, ZFR, ZPR1, FBXO24, RPL8, FBL, AMPH, RDH5, TPD52, PTCHD4, CUBN, PAM, GPR19, COXFA4L3, CYP4B1, INO80, FAIM,
GNG7, CD8A, C10orf55, NUCB2, FBRSL1, ZFP91-CNTF, EIF4EBP3, COA7, RNF145, CPNE2, EHBP1L1, ZNF821, IFITM10, UBXN6, PKIA, ZNF23, ACADVL, ARSA, CCAR2, EPB41L2, OXTR, GRB2, CHRNA5, NDUFAF3, DHRS12,
TMEM9, NIPAL2, GIT1, U2SURP, CASP7, EGLN3, RRM2, SARAF, ACP2, RPS23, PEX5, COMTD1, C8orf82, MAP4K4, DYDC2, SH2D7, HBP1, SENP3, NFU1, EIF5A, DDB2, WDR7, MTUS1, DNAAF10, MED12L,
NRXN2, SMC5, MAS1L, PPIB, DRAM1, JAG1, CCDC87, PLOD3, SH3RF1, GRHL1, UBE2R2, LARS2, CRMP1, POP5, IMP3, CHCHD5, ANO7, SRF, WDR46, RC3H2, RAB5C, KLHDC8B, TKFC, UNKL, UVSSA,
PHF14, VDAC2, GLIS3, C20orf204, ANP32E, GPT, TCEA1, FAM177A1, RNF32, IRAK2, NEMP1, BNIP2, G3BP2, COL14A1, SHOC1, ZNF780A, COX5A, LNP1, ADAM19, CHPT1, CEP72, ACOT8, FNTA, COX11, PDIA5,
WDR19, HSBP1L1, HMBOX1, RUSC1, RAD18, ACTG1, PRKN, UBTD1, CCDC121, UBE2D3, MIPEP, DNAAF8, ZNF878, TSPAN3, CRKL, NR1H2, FAM229B, ANAPC1, CDCA3, CLSPN, YRDC, PIP4K2B, AFF1, PGM1, FOLR3,
STEAP2, MED1, UBE2U, APOC3, ARL6, FBXL13, MAN1A2, AGA, EPRS1, SRSF1, CHRM3, THAP12, TBX3, C10orf143, BRD2, MPG, ANKS1B, HADH, AHSG, ACAD9, GEMIN7, PDE4B, TRIAP1, NXPH4, ACVR2A,
MRPL33, PPP2R2D, TRUB1, ANKRD13B, C3orf86P, POLN, DENND1B, WDR3, REC8, PSMB3, ATP6V1E1, OSBPL3, DVL2, DOCK10, EIF3L, ZKSCAN4, MACROD2, MRPS34, NIPSNAP3B, CXorf66, KCTD11, TRAJ53, FRY, SRC, CPNE7,
COLGALT2, PTMA, PRIM2, MYO9B, PMPCA, HPS5, TESK1, CTDNEP1, ACAP1, RNF19A, ZNF512B, WDR18, TRAV4, PTPRE, RELCH, CNTNAP2, MTA2, USP30, GRAMD2A, PHTF1, NTMT1, BRD7, YEATS4, ADGRF4, ECM1,
IGFBP3, PCDH18, SLC30A1, CYCS, CAP1, TSNARE1, ARVCF, PCBP1, DHX8, DIRAS3, KRABD5, MTMR2, WDR93, TGIF1, RPL23, RADIL, FGL2, UBR5, RPL27A, RABAC1, TRAJ33, MPC2, STIM1, B2M, ABCB10,
HROB, MT2A, HIF1A, FES, ANKRD7, KDELR1, TLK1, CHD1L, NGEF, SPATA16, EXT1, RRP9, MAP3K19, ZNF529, MLPH, CAGE1, GPR107, MAP2K5, WIPI1, PSMC6, PRDM5, IGSF10, ATXN10, SLC6A4, AGO3,
TMEM120A, ZNF687, RPSA, SERPINE1, TOP6BL, HS1BP3, LIPA, RNF152, CAPS2, ABCB1, MTR, DNMT1, TMEM14B, BRD3, STX17, DLGAP1, ITGA5, SEPTIN11, C3orf70, ZNF277, NAP1L4, TFPI2, ARHGAP19, CDKN2AIP, SBNO2,
LYLDT1, SLC71A3P, PFDN1, TMEM181, TRAPPC3, CORO2B, CCDC80, WASHC3, ADGRB3, PNPLA2, BLMH, BARHL1, DENND2C, CERS2, THNSL1, LGALS3BP, CASP3, HNRNPA1, RPS6KA4, SCN5A, CDC40, ADRM1, TMEM139, TMEM219, METTL1,
DCP1A, AKR1B10, GARRE1, GOLT1B, KRT80, CFAP206, ATXN7L2, PRKD1, MFAP3, SPSB2, LIG1, ZNF75A, MED11, COQ6, LIN28A, NADK2, IL1RN, IMMT, FLNB, AJM1, NUMB, ILDR1, RBM33, RUNDC1, MFSD1,
SCN1A, DNAH9, C15orf40, PCNX4, RMND5B, MLLT11, CPSF4, MBNL3, SMIM13, ITGB2, VPS39, FNDC3A, TXLNG, PLPP1, MRPS14, GTF2H2C, SETD7, PIBF1, STRIP2, RELT, IMPDH1, EIF4E3, NUP214, INAFM1, FCMR,
RNF126, ZRSR2P1, KIF2A, MVD, FBXL18, AFG2A, STARD5, TMEM178A, UBL4A, SNAP47, OTULIN, CEP170, OBSCN-AS1, SREBF1, SMARCC1, RBP4, NPL, CC2D1A, CRHR1, MATR3, DECR2, VTA1, RFFL, DYRK4, AASDH,
NAA60, TAFAZZIN, APBA2, PDK3, FERRY3, RPS17, LAMA4, NAPEPLD, WTAP, ZNF407, POLRMT, CYP3A7, MRPS24, GAL3ST2, IMMP2L, MAP7D2, SYNJ1, KIFC1, ARHGAP44, LRP2, TAF5, BIN2, EIF3B, CEACAM21, POFUT2,
SMAP1, COA8, CXCL11, PSME3IP1, RPL36, ENO1, ADAMTS9, RABL2B, BCKDK, TOM1L1, DLX1, BIRC2, CD2AP, GTF2IRD1, UGDH, UACA, DEFB125, ANK2, TSSK6, TRBV27, NEDD9, CHMP1A, CENPK, SERINC4, PNPLA4,
MCTS1, SRGAP3, CDIP1, IL1RAP, SPTBN1, TBCC, ALKBH7, MRPS15, ENTPD7, MIEF2, UPP2, ZNF181, RPE, CBL, LCA5L, CHTF8, RING1, CYP7B1, RASGRP1, OGA, TIMM9, AMY2A, ZNF276, SF3A2, RABGGTA,
FAM32A, FAM25A, ADSS1, EFL1, MED8, ZZEF1, MRS2, GGCX, DYNLT2, PNPLA6, MUL1, OXSM, UBL7, NLGN2, PLA2G12A, MAP3K21, TMEM67, METAP1D, NWD1, TMEM186, ARL14, LCAT, CAMK2G, PCCB, FAM174C,
PLEC, GPR132, EPN2, PBOV1, SH3KBP1, KRTAP2-4, MME, RARS1, TRBV7-6, C1orf105, ZNF628, BCLAF3, ESRP1, TBX19, DMAC2, SELENOW, DLST, TARS3, STAT4, RUVBL2, COPZ1, C1orf174, LUC7L3, ZBTB11, PYROXD1,
ERAL1, NRXN3, OVGP1, TCP11L1, CALHM4, DNM3, MANBA, CCDC102A, HSPD1, BIRC6, BCAR3, ATP2C1, TGDS, INPP1, PEX14, MATK, DLK2, PSMD6, RHOC, CADM1, MCFD2, GSTP1, C15orf62, AK1, TG,
PAXBP1, MPZL3, TRIP10, CPA3, SRR, MRPL3, BNIP3, GPS1, PGR, NMNAT3, ACVR1B, SRP9, SLC22A24, DENND3, CDC14A, CBFA2T2, GNB2, BRD9, KCNH1, LPAR6, GCC1, TRIM40, STXBP6, GSS, HHIP,
STAT2, SPDYA, CCNE1, SUCLG1, PLCH1, TAB3, MAPDA, ARL8B, ADHFE1, GATB, CNIH3, FSIP1, RAB40C, MRPL22, CYB5B, TNFSF15, C3orf52, GOT1, EFR3B, BLTP3A, USP8, KLF6, CCL18, SNRNP25, RPL3,
YPEL3, ADISSP, MMP26, IDS, PFKFB4, DOK1, C15orf61, CHRNA3, SETD3, DHDDS, KAT2B, CLDN16, GIGYF1, ACTL6A, SZT2, HECTD1, MCM7, RAB22A, POLR1E, MRPL40, AXL, ADAM22, DRC12, SP3, PPP3CA,
BTK, PPAT, SELENOP, PCSK6, ARHGAP23, AAAS, RASL11A, STK17A, MISO1, ESCO1, THRAP3, PSMB4, ZNF404, PCBD1, TIMM17B, TTC14, ETFRF1, AADAC, FDX2, TMEM68, RPIA, SPACA9, ZNF705A, WDR89, NUP58,
CARINH, DPH2, LTA4H, SHROOM3, PIK3CA, ETV1, TTC7B, PTK2, TRAPPC6A, CEBPZOS, SRSF6, ZBTB40, YLPM1, H6PD, SRRT, SPACA6, RDH11, DCAF13, ZNF236, HSD11B1, DSTYK, CRLS1, DZIP1L, LAMTOR1, AGFG1,
TADA3, POFUT4, HMOX2, TMEM120B, SLC27A5, VIPAS39, VNN1, NLRX1, MRPL10, SNRNP70, UQCRQ, MRPS10, NDUFS7, JAZF1, GCSH, ASB14, HSPA8, POU2F1, CCDC186, TMCC1, KIAA0930, PRKRA, TXN2, RPL35A, CCDC7,
SLC35B1, GMFG, PALLD, TMEM161A, SP2, TOM1L2, MAPK14, CEP43, ATAD2B, TAF11, RFTN2, CPS1, COPS7B, GORASP2, HIP1R, CIAO1, CITED2, CCNY, TRIM9, ALKBH1, SLC41A2, CPN1, POLR3G, ATG7, WDR31,
NUCB1, CMKLR2, ZNF341, TTC27, RPL17, SPAST, ZNG1A, GARNL3, SCAI, FGA, SPAG8, AK3, MGAT5, IQCE, NUP107, STX1B, RETSAT, RIPK2, ELOC, STRN4, P2RY12, JOSD1, PKP3, CCDC112, MAP4K1,
LCE2C, C1orf159, WBP1, FANCD2, NDUFS1, CFAP20, IGF2BP2, GPHN, JARID2, SEL1L2, PSMD12, RMI2, ZNF697, CEP95, TNFRSF1A, TCF25, SAV1, DENND4A, CTDSP1, MAP2K3, SAAL1, MOSPD2, ZDHHC11, CDK15, RNASE8,
TRAF2, IL1R2, UBE2F, FAM237B, SEC16B, IGFBP7, INTS9, KRT15, MSRB3, SMARCE1, TMTC2, MYO1B, PPARG, AFF4, ICAM1, AGPAT2, WWC1, CCT6A, QPCT, UGGT1, CLCC1, MUC1, TIMM50, PAFAH1B3, TMEM17,
OGFOD3, QRICH2, GOLGA7, CKS1B, ATP13A5, CARD16, RGMB, ZHX1-C8orf76, ANAPC13, STK32C, RPH3AL, TMEM237, NLRP3, CENATAC, OSBPL9, PCNA, SLC25A17, PTTG1, DCAF15, TBC1D30, PCDHB3, NR2E3, MAGEA12, MSI2, RASSF5,
C5orf46, TRAIP, INTS5, LOC645967, CSH2, CNNM2, ZNF670, NDUFB9, DMKN, ZCCHC2, HGS, PTPN4, RNPC3, CFAP45, DNAJC13, GPATCH3, GCDH, FGD4, SLC26A4, CAPNS1, FCGRT, ORM2, LARP1B, PSMB10, SRRM2,
ORC4, ITGA3, COPB2, MPV17, GTF3C2, DNAAF3, ELOVL5, MLXIP, HAAO, LRRC73, PTBP3, PHACTR1, CSAG1, NANOS1, LRRK1, PPP1R12C, CLEC9A, FASTKD3, RPS19, GYG1, SEMA3B, RNF25, PNISR, UQCRC1, TEKT3,
TMEM144, PPP6R1, TRAJ59, EPCIP, TLE4, ZNF830, ADD3, PSD3, STON2, ERVFRD-1, MED14, RPS29, CCDC50, XPOT, NPDC1, EEF1G, ARHGAP27, ZNF70, MPPE1, GPR15LG, THOC3, ZNF473, FBXO4, COPS2, LMBR1L,
PTCD1, BTBD6, HECTD4, TRDV1, ATP6V1B2, DIS3L2, IRS1, GOLGA4, PDP1, RNF175, POPDC2, IPO9, MTFMT, FOXD1, SLC13A4, FAM149B1, SLCO4A1, DNAJB4, NPAS2, NRP2, VPS29, MFSD11, BEND3, RNASEK, AQP11,
CHRNB2, NEK3, ZNF202, LEMD2, GNL2, LRRFIP2, GJB1, BYSL, CSRP3, UNC80, ADNP2, ATP6V1G2-DDX39B, ARHGEF40, RXRB, SLC26A9, FRMD8, ARMH3, TMEM74B, CYSLTR2, CA13, CNTD1, PHF20, VDAC3, NBAS, DCTPP1,
RAB29, NOL7, EVPLL, BCL10, DNM1, SMNDC1, TBC1D12, SEMA3F, USP17L17, EIF2AK2, KANK2, SHISA5, ZBTB37, C6, VCL, SLFN5, GCKR, MROH1, MTX1, ETS1, HIC1, TCF7L1, TOMM5, UEVLD, PAPPA2,
LMAN1L, VIM, ADAM11, TMEM18, GINS4, AHDC1, TGM2, RAB33B, RNF38, HBEGF, PDZRN4, RPA1, NUDT9, ASF1B, FRMD5, FAF1, YARS1, NACA2, RCC1L, PHYHD1, KCTD15, UQCRC2, GREB1L, NDUFV1, EFNB2,
ZNF700, PDLIM4, MPHOSPH8, ACVR1, PAXX, MRPL35, ATP6V1F, POLR1G, TRANK1, SAR1A, DERL3, TLCD3A, CCL28, MAPRE2, N4BP2, GAS2L1, NEURL4, TXNDC9, INPPL1, SLC35D2, SUCO, SLF2, CDIN1, TNFRSF25, NOTUM,
CDON, SKAP1, PRPF19, MT-ATP8, SKIL, OMA1, ESYT2, KMT5C, TSNAXIP1, HIRA, POGLUT3, DOLK, ERBB2, TMEM232, TRIP11, TEX38, HOMEZ, TM4SF18, C12orf42, TAS1R1, ACP1, HDAC4, SCMH1, HPS3, G6PD,
AVPI1, GARIN5A, ALDH1B1, CCDC172, CEP63, CCDC12, TES, BLOC1S3, WDR6, PIGP, TNRC6A, OPRL1, PPP1R16A, MEAF6, FKBP7, AKAP9, TMEM161B, TTC39B, HEMK1, ALAS1, CASP6, BCL9, HERC5, AFDN, ZNF521,
KCTD4, CYB561, UVRAG, RARRES1, HAUS3, MASP1, ADGRF3, TMEM101, SOX15, BASP1, RIF1, ZNF618, TCEAL9, ELAVL1, ITGA7, RNF212, CACNA1D, COPS4, CCM2L, RPAP1, TMEM171, MATN3, ZNF300, IGLV10-54, PPP1CB,
GGACT, SUSD4, OLFM2, GPR176, RBM4B, LIN7B, DOC2B, TRNAU1AP, AGAP3, ING5, UBE2D4, ERP44, PRKCSH, ATP6AP1L, LRWD1, MAN1A1, IFNA1, TMEM250, CNIH4, ARID4B, OR5D13, SMC6, CNKSR3, FANCD2OS, ZNF354A,
FBXO41, ADD1, DNAAF5, EEPD1, FEZ1, OCEL1, PLA2G4C, SH3TC2, PCDHGB2, CDK5RAP2, HRG, UBE2G1, ASB1, CDH15, MBD3, LURAP1L, ATR, ZNF385B, TMEM255B, RXYLT1, TSPOAP1, IWS1, TMEM64, ASTN2, SLC39A6,
PKD2L2, HOXB9, ARFIP1, ITGB3BP, CPEB3, NOXO1, TMIGD3, FAAP24, TPK1, ARHGAP9, BTN3A2, FBXW2, ASAH1, PNKD, MCM8, RPF1, RAB27B, MOGAT3, ATF2, B4GALT7, ACSL4, ACBD3, IGLV1-47, PAIP1, NUP188,
RAET1E, ATP6V0A2, GALT, NELFA, DDB1, RTEL1-TNFRSF6B, POM121C, TEF, VSIR, NT5DC2, TEN1, PLPPR1, B4GALT6, TMCC3, HIGD1C, SPATA7, HMGN5, ANKRD13A, AKTIP, RIN1, SULF2, APOH, IRF8, CD59, LHFPL2,
MIOX, FAM13A, CACTIN, GBA2, CMC2, PCYOX1L, VSIG8, CHEK1, NPHP1, EEF1A2, IRS2, CYTIP, OCIAD2, ZNF333, THAP10, LECT2, SSC5D, EPHA2, RNF135, VPS37B, PRUNE1, ASIC3, ZSCAN16, MYO18A, HDX,
SMN1, WARS1, APBB2, ATAD5, CSNK1D, MMUT, FEM1C, TSLIG3B, BCL2L1, TMX3, FCRLB, RAB15, COMMD2, MZT2A, ZKSCAN8, WNT5A, SRGAP2, EDRF1, IL4I1, CSPG5, OGFR, CDR2, NPM3, DCTN4, GTF2H5,
CYP27B1, EIF2AK4, NUP160, TSPAN10, PUM1, ZAR1L, TMEM169, MRE11, MYO15B, ADPRM, FLRT2, SUN2, UNC50, MUS81, NHLRC2, UBA52, ARL8A, FAM120AOS, COX19, GLB1, VMO1, FOXA3, HDC, DPM1, PLAAT1,
HBA1, L3HYPDH, ADNP, FLVCR1, PGLS, H2AC6, GLO1, TWNK, LCK, SMARCA1, HBE1, NECAP1, ABLIM2, CBX1, VPS13D, PAQR6, PRR5L, LCTL, EMC8, CCNDBP1, PIERCE1, LRP2BP, LMNTD2, SOBP, PEG10,
RESF1, P2RY11, WDR87, BCAM, DVL3, HIVEP2, BAZ1A, STAC, PHLDA2, AKAP8, CDKN2C, CCT8, CCND1, COL5A1, TSPAN31, ATXN2, EIF2D, SLC11A2, SMAD4, MITF, SNX4, NOMO1, ERCC6L2, ATP5F1E, CHMP2B,
DYNC1I2, PCLO, NALCN, TMOD3, MMAA, FBXO25, AGRN, SLC22A31, TCN2, TRMT10B, PTPRD, FAM227B, RPS4X, BICDL1, CNDP2, LGALS8, PLCD3, ETV3, POMT2, DUSP28, FOSL2, FUZ, ZNF561, BRSK2, FOXRED1,
LIFR, DLG3, SYK, COL7A1, MSL3, COG2, TMEM156, ST6GALNAC6, NRBP1, CFTR, SNX10, HDAC6, GPALPP1, MAPK15, RBM47, ITIH2, EBAG9, SPRY1, CST8, TFAM, TBC1D5, OSBPL8, PLCL2, ICAM2, RNPEP,
EMC3, MED10, GARIN3, CCT4, PPP4R4, BIVM-ERCC5, ARF1, WDFY1, MORF4L1, C17orf100, ATP8B3, AKAP13, GLG1, CCDC43, DDX11, ARMCX4, NPHP4, TXNIP, TMEM179, STOML2, SF1, SEMA7A, RAB2A, MAMDC2, ANKRD24,
ATP1B3, KCNJ13, KDM4D, ACAP3, PPP2R1B, ZWINT, GPR25, ABHD12B, MXD3, PELI3, SLC17A5, SPNS1, FBXL17, RPP38, MESP2, TRAJ54, CD274, CLCN2, PLD2, ZSCAN25, SP140L, OGFRL1, ITPKC, UBE2W, FAM228B,
POLR3E, KHSRP, ZNF536, TATDN1, STAU2, MOK, LCLAT1, ZNF705EP, TIGD7, IL24, DDR2, HMCES, SATB2, CWF19L2, TMEM91, DERA, CCNO, IFT57, C5orf34, ABCB4, FOXA1, ARL16, OPN5, CLIP2, TRIQK,
METTL8, RHOT2, ZMYM2, FADS1, TRIM14, PRPF3, SON, PUSL1, TTYH2, ABR, FBXL14, MTRFR, SBNO1, SRRM3, KRTCAP2, AKR7L, CEP85L, FAM24A, ANKRD11, MRPL42, AP5B1, RNASEH2B, TMEM106B, SLC38A10, MGME1,
ESD, TSPYL6, UBXN4, S100A13, ZNF501, IGKC, TAF2, SPECC1L, SIK3, RAB5IF, SPATS2, BCAP31, SERPINA7, AARS1, SLC25A5, RRAGA, OR2G3, TSPO, CASP8, HSPA13, PSIP1, TINAGL1, PICALM, HNRNPA2B1, CFAP61,
CNTNAP3B, SSH2, SGF29, DYNC2I2, KLB, ABRA, MRPS5, GAPVD1, PDCD4, PLAC9, UCK2, ZNF639, BRINP2, PPFIBP2, FAHD1, PANK1, ANAPC2, GDAP1, PRP4K, SPOP, TIPRL, TDP2, PLBD2, DST, RTN4,
GDPD5, TIMM23B, EMC1, RAET1L, ARHGEF3, THAP1, DYDC1, GTF2B, TRIM5, ESR2, SMARCA4, MRGBP, NLGN1, IL10RB, TRMT61A, KIF16B, GNAT2, TPD52L1, LSMEM1, LRRC27, TRAV8-3, DAP3, DOCK9, PSORS1C1, TRIM43B,
ANKRD13D, ENGASE, NSD2, DIS3L, ALG10B, SMAD5, PHF21A, BCAS2, DSE, ZNF746, CEP83, TRDN, BICRA, COL1A1, STRIP1, ERCC4, SLC67A1, TMEM258, NPW, SCAF8, SRI, KIAA0232, SENP5, TRIT1, SLC71A1,
TMEM220, FBXL4, LINC03041, GLDC, SNX15, TMEM256-PLSCR3, TPMT, PMFBP1, TLCD2, H2AC14, PNRC1, DYRK1A, NYAP1, SH3RF2, GSG1L, RAB11FIP5, DBR1, ZNF614, NEDD8-MDP1, RBM8A, YAF2, TFIP11, WHR1, MORN4, CYRIB,
DAGLB, CDKL1, NPEPL1, RBM28, LMAN2, TMEM116, SDF2, ACTR8, SPTB, RHBDL1, GPSM3, STK11, DEFB127, DNAJC5, RRP1, PCDHAC2, FCHO1, MYSM1, KEAP1, DDX19B, FANCM, CDH2, ABHD1, NGFR, SYCP1,
OVOL2, TUBB2A, ARID2, PIP4P1, FIG4, DHDH, LTBP4, CCNT2, ZDHHC17, RPS12, KLLN, PCDHA7, TAPT1, DDR1, CSF2, AASS, ZNF385A, H2AC7, GBF1, ZNF740, TBX2, LCMT1, CHAF1B, C6orf89, SLC22A15,
CBX4, PLCH2, UBR7, OTULINL, ZNF18, YTHDF3, GLS, MTHFD1L, GRIP1, KRTAP4-8, PCK2, ACSL5, C3orf18, SLC16A5, KDM5C, DHFR2, FGD6, UBN2, FAM120C, TSEN15, LSM14A, LRRC9, RPUSD4, NGLY1, PSMD2,
CSTF3, XPC, BOP1, TSTD1, GRPEL2, GEMIN6, PRKCA, LRRFIP1, OTX1, EMG1, SNX25, MASP2, XYLT2, LRIT3, ADI1, FGF23, SHISA4, MPHOSPH9, BST2, CD300LD, LRRC63, MAP9, AACS, CEP135, ADGRV1,
RGS22, ALDH4A1, MAP1B, UBE2QL1, DNAJC3, ID1, VARS2, PLOD2, PTGR2, ZNF638, UNK, NEBL, FMC1, GGA1, TTC6, CLTC, MED16, ERG28, RPP25L, ZMYND12, INTS12, INVS, YY1AP1, IL31RA, E2F1,
MAPK8IP2, FBXL19, ITGAE, FANCI, RAB37, CAPN15, SPIN1, ALS2, F12, UBE2D2, SRFBP1, FAM117B, RASSF10, DGUOK, PBX2, MMACHC, HSD11B1L, PLXDC1, PHF7, LPIN1, ARRB2, C2orf92, PCDH9, WARS2, MCCC1,
GABBR1, LRRC34, PSMA3, DNAH3, ATP7B, LRRD1, WDR53, TMEM183A, SLC7A2, C4orf46, TMEM38B, C1orf35, PRMT9, SLC39A11, ZNF721, ABHD2, ANAPC4, ABHD11, TRAK2, CNGB3, NUDT17, MCOLN1, STEAP4, FTL, EFHC1,
ATP5MC2, H3C1, LILRB1, MTURN, KCNIP2, CCDC200, CLASRP, HACL2, ARSB, TOGARAM1, ZNF516, FBXL12, VTI1A, PER1, TRIM39, TOB1, FBXL15, KCNV1, MAPK8, PURA, QRICH1, CMTM7, AURKA, TRIM46, PAWR,
C20orf144, BTBD7, PSMD10, FAM187A, FBXL5, FOS, MTOR, MARS1, PLA2G2E, HS3ST5, MTMR4, SERTAD3, PTGDS, MGST3, METTL3, FAT4, SYMPK, RASSF4, SUB1, CPB1, ABAT, TBC1D26, ZBTB22, LYSMD4, BHLHE41,
NHP2, BRPF1, SPESP1, EVI5, PSMA6, USP35, TNIP1, ZFAND3, OSTC, CHMP2A, ZNF254, GBX2, CYB561D1, KDM5A, PIK3CG, CFAP20DC, SYS1, MSMO1, DAPK2, SLC35G2, AZI2, KYAT3, PGAP6, AMOT, ARAP3,
MTSS1, GAREM2, SNRK, SORCS1, SLC24A5, SLC36A1, B4GALT4, VASP, OR2W3, RNF24, PRRG2, TMPRSS9, FOCAD, HJV, PIK3R2, APPL2, RBMS3, SLC6A14, GALNT7, UBA6, S100A10, PRMT3, H2BC14, DKK1, MAP1LC3B,
ZNF408, PIH1D2, PRPF38A, GRWD1, CAAP1, CDK5, LETM1, ZC3H7B, SLC52A2, IGHV1-58, NFS1, ACBD6, CCDC30, SLFN11, SYT16, DTD1, CHIT1, FECH, SAT2, AP3D1, TRAV36DV7, POLE2, NOX4, ALDH2, ABHD16A,
ISCU, C1R, RIOX2, FAM91A1, PCTP, H1-10, PTPN13, PTBP1, GMPR2, RAB35, POMGNT1, POFUT1, CLTA, SLFN14, CLCN6, COL17A1, PRUNE2, ZC2HC1C, OTUD7A, ODAD4, FLI1, PRKAB1, SPP2, HMGA2, PARP9,
PHF8, PALM, COMMD6, POLR1F, PRKD2, ZNF10, SIGLECL1, PTER, PSMG1, ERCC5, TMEM107, GORASP1, KIAA1958, SEC11A, CD300LG, VIT, SEPSECS, RASSF8, ZNF717, KDM4A, B3GAT3, SYCE1, ACAD8, PPFIA4, MAP2K2,
PDIA6, PPP2R3A, IRF9, LRRC58, EDEM1, SAMD10, NTPCR, MIEF1, PUS10, ZNF189, ATP4A, PUDP, CD163, GNE, NCBP3, JAKMIP3, RGS2, PTP4A2, PACS1, ZFAND1, FBXO22, ARFIP2, GABARAP, EXOC2, HACD2,
ADRA1D, CHMP4A, LINS1, ETFB, TRHR, GCAT, RPF2, PANO1, AMMECR1, ZFYVE21, USP39, SPPL2A, NCAPH, ARFGEF2, CYP2D6, USP28, JMJD1C, CUL1, VANGL1, STX6, SH3BP2, ATP6V0A1, POLR2C, TEX2, SPINK13,
DDX24, ZNF263, SCAPER, GPR155, SERPINA11, PPP1R26, GRSF1, SMARCD1, KCNB1, DUT, ATMIN, HSPA9, SLC2A13, NR2F1, PTMS, BBS1, CPA4, ZBTB43, GET3, PCSK5, PLK1, BRD10, FAM107B, CCDC54, PLCG1,
RRP15, CYP4F3, LMO7DN, SLC25A26, KBTBD3, LRRC37B, GLTPD2, COX8C, CENPP, PEDS1-UBE2V1, INPP5E, KCTD5, RPL39, KIR2DL4, UFM1, TRDJ3, SNAP25, GGN, PHC3, SCGB2A1, SOS1, STRADA, RCCD1, C1orf56, HACL1,
PRKAA1, DMAP1, TPRN, KLRK1, NELFCD, SUV39H1, FBXO31, NEB, NBEAL1, NPM1, DARS1, GTF2E1, C3orf85, KATNBL1, KNL1, SLIRP, THAP5, ORMDL1, PEBP4, ALG12, ZNF474, NAGK, PLXNA2, ZNF765, FCRLA,
HSPA5, GLYR1, ZNF444, DIRAS1, ACY1, BMS1, LRRC75B, NLRP10, MSH5, ZNF672, CIART, GABARAPL2, JUN, HDGFL2, TNFSF13B, WWOX, STK17B, TRIM44, TPT1, SRXN1, NOX3, MAP4, RARB, LUC7L, OVCA2,
ALDH3B1, ZNF771, QKI, SRM, PSMA2, YJU2B, FRMD6, CACNG6, RHOBTB3, CCSER2, GCNT4, CRY1, NAAA, EAPP, TCF7, RNF146, GCC2, TTC3, MPV17L2, S100A16, TRIM55, IFT122, SLAIN1, COMMD3, ZSWIM7,
GDAP2, MTERF2, C7, CENPX, ZNHIT3, CCDC183, GALK1, PRKAG2, METTL6, SLC35E3, HOMER2, NTN4, TMA7, MET, PABPC1L, HOOK3, FAM135A, ANKRD39, DNAJC18, NECTIN2, NME7, TSNAX, FYRD1, TRIM6-TRIM34, SUMF2,
RNF40, CHCHD4, C1QTNF9B, KRT20, GH2, CFAP410, GHITM, U2AF2, HFM1, STN1, CACNA1C, UQCR11, RPS28, ITGB5, MRPL57, PAK1IP1, TREML4, LPP, C5orf63, LUZP1, HDIP1, PATL2, IRAG2, ARF3, KBTBD4,
MRPL30, MCOLN2, DYNC1H1, SSUH2, CKB, GAREM1, DDX4, SLC25A45, NDUFC1, ENTPD4, ZBTB34, SEZ6, TMEM50A, CSTPP1, SORBS3, RALGPS1, CAB39L, TIGD6, ITK, LOC102724159, DTNB, PIP5K1C, DACT3, TRMU, NPR2,
ANKRD50, BZW1, SOX13, GIPR, NDUFB3, RHOH, CKLF-CMTM1, WNK2, UBE2E2, TSPAN9, ARMC5, NSA2, SKIC2, ANKRD26, DUSP18, PARP6, CD63, AP1B1, IDI1, CEP152, ARHGEF28, MAP3K6, CLEC11A, CREG2, EFNA2,
RAD9A, SFPQ, PYCR2, DNAJB5, SHANK1, WASHC5, VPS45, THUMPD3, TEKTIP1, RBMS2, CASP2, A3GALT2, CHERP, GALNTL5, RNASE4, FOXO3, STK33, SNU13, IGHA1, ITM2B, CCN1, GFOD1, TPPP, DDX6, YPEL5,
MTNAP1, SF3B1, CDH24, ZNF24, ECT2, IRF2BP2, MBOAT7, WDR74, C11orf91, SLC35E2B, SLC10A3, EAF1, PABPN1, SH3D19, TMEM225, MTO1, COQ5, ODF2, SAP30, YARS2, CCDC181, CDC14B, C8orf58, USP48, ATG12,
SHB, PAIP2B, GID8, OS9, RPS15, ZDHHC20, RCOR2, DHX15, XDH, SYNRG, BAP18, VAPA, AMOTL1, TFG, PGRMC2, PIK3C2A, DENND1C, CAP2, IER3, MST1, SNX7, CMTM1, SGTB, KIAA0408, ATP5MG,
RXFP4, PPIH, ABHD12, CYFIP1, SGSM2, CYYR1, NID2, SIRT7, DYNLL1, HMGB1, ARF6, CKAP5, HSF1, MTF1, ARL6IP4, CCDC92, ZBTB2, MICU1, ATOX1, ATIC, TBC1D20, POLR1C, GSN, MYNN, SLC43A1,
SMUG1, PGBD2, EEF1E1, ZNF57, AMACR, MMP1, REXO4, TTYH1, CUTA, SGK3, DDX1, MALT1, ASXL2, AKAP1, TM4SF5, CCDC163, SLC1A4, TRMT1L, TACC3, SENP2, FSTL3, ST3GAL4, ADM, SCGB1C1, RBM11,
TIMM23, SPTLC1, CD164L2, MAFA, OR8S1, BAZ2B, DUSP7, ERCC6L, BRMS1, MLX, STX19, USP14, P2RX4, SMG1, DDX19A, TANC2, HSCB, PLEKHG3, NIP7, EOGT, DDX47, PPIL6, SOX5, CMSS1, SLC35G5,
MARVELD1, FUT8, PCYT1A, CCDC187, MELTF, HNRNPUL1, ACTN4, FRMD4B, CYB5D2, EIF4G1, ZSWIM8, LOXL4, CEBPD, NUP205, IFT54, CUEDC1, DPP9, IGHV1-46, MAFK, HMGCS1, TXNRD1, SEC31A, WFIKKN1, TOMM22, TCAIM
